spliceosomal complex disassembly
Xenopus tropicalis, Gene Ontology annotations

Disassembly of a spliceosomal complex with the ATP-dependent release of the product RNAs, one of which is composed of the joined exons. In cis splicing, the other product is the excised sequence, often a single intron, in a lariat structure.

Identifier: GO:0000390
Synonyms: spliceosome complex disassembly
Parent terms: is a protein-RNA complex disassembly; part of mRNA splicing, via spliceosome
Aspect: biological process
Evidence codes: IBA biological aspect of ancestor; IEA electronic annotation

Genes annotated directly (2):
- dnajc17 (DnaJ heat shock protein family (Hsp40) member C17): involved in, IBA
- tfip11 (tuftelin interacting protein 11): acts upstream of or within, IEA | involved in, IBA
